microRNA set: ATG9A
Species: Homo sapiens
Database: miEAA, NPInter mature

microRNAs (2):
hsa-miR-150-3p, hsa-miR-197-3p
